Organism: Canis lupus familiaris
Source: Gene Ontology annotations
Aspect: biological process
Evidence codes: IEA electronic annotation

Genes annotated directly (2):
- GPR88 (G protein-coupled receptor 88): involved in, IEA
- EN1 (engrailed homeobox 1): involved in, IEA

GO term: motor learning
Any process in which an organism acquires a novel neuromuscular action or movement as the result of experience.
Identifier: GO:0061743
Parent terms: is a learning
